Organism: Escherichia coli K-12
Source: Gene Ontology annotations
Aspect: molecular function
Evidence codes: IBA biological aspect of ancestor; IDA direct assay; IEA electronic annotation

Genes annotated directly (2):
- iaaA (isoaspartyl dipeptidase proenzyme): enables, IDA PMID:11988085; IDA PMID:15265041; IEA; IBA
- iadA (isoaspartyl dipeptidase): enables, IDA PMID:4880759; IDA PMID:7876157; IEA

GO term: beta-aspartyl-peptidase activity
Catalysis of the cleavage of a beta-linked aspartic residue from the N-terminus of a polypeptide.
Identifier: GO:0008798
Parent terms: is a omega peptidase activity; is a threonine-type peptidase activity
